Set: hsa-miR-4524
Species: Homo sapiens
Database: Harmonizome dataset TargetScan Predicted Conserved microRNA Targets
Link: http://www.targetscan.org/cgi-bin/targetscan/vert_70/targetscan.cgi?mirg=hsa-miR-4524
Set type: microRNA
Association: target gene-microRNA associations predicted using conserved miRNA seed sequences
Measurement: association by computational motif search

Genes (558):
TNFSF13B, LINC01565, PTH, CMC4, PRDM4, EMC4, STK33, TMC7, KLHDC8B, FCHSD2, IST1, SLC20A2, KIF21A, NAA15, RAB9B, TMCC1, HECTD1, ASH1L, KANK1, ZBTB39, TRIM36, DCLK1, TRAK1, KDSR, ARHGAP20,
SON, LCA5, RPS6KA6, SIRT4, TMEM74B, PNRC2, HSPE1-MOB4, SMAD7, PACRG, TENM2, BMPR1A, MOB4, CFAP45, PURA, KIF5A, RUNDC3B, CDC27, UBR3, ATP7A, TNRC6B, MOV10, CDK17, GPR63, GAN, DESI1,
VEGFA, CAPZA2, IRAK2, NEBL, STOX2, ST8SIA3, NAPG, SALL1, PABIR1, GAREM1, ZNF280D, SRPRA, NISCH, NOS1, GALNT13, RASGEF1B, ACVR2A, PDCD4, ALOX12, KCNJ2, RAF1, TENT2, ARL5B, NDP, WBP11,
MEOX2, PAM, UBE4B, B4GALT1, MKNK1, VPS33B, LURAP1, PTPRR, ISLR, KCNQ5, TSPYL2, LRRK1, ARSA, HECTD4, AOPEP, TLR4, ZNF362, KLHL26, GOLGA1, IKBKB, NFE2L1, ACSL4, PEX13, G2E3, OMG,
CBX2, FBXW7, N4BP1, CD28, IPO7, MGAT4A, FSTL1, KPNA3, RBM6, ANOS1, FAM81A, DCTN5, KIF23, SLC24A3, FGF2, RS1, SLC35G1, PFKFB4, ATXN7L2, CCNE1, RNF138, TUT1, ITPRIPL2, KIF16B, KLHL2,
PPM1D, CAST, LHX1, ACVR2B, PI4K2B, PIP4P2, ZMYM2, PTPRD, ATXN2, WSB1, SYDE2, USP25, CD2AP, ZNF622, KCNK10, SALL3, CLDN12, TRIM37, RTN4, SKI, BTF3, SMURF2, ZC3H6, ZBTB34, CMPK1,
ADORA2A, RIPOR2, SYS1, WNT3A, MTMR3, PABIR3, DNAJA4, AQP11, C1orf21, BTAF1, SFXN1, CHAC1, STARD13, HELZ, SGK1, PLAG1, ANLN, MBNL2, SMURF1, PIK3R1, CDC37L1, FOSL1, C12orf76, ORMDL1, DCC,
DNAJB14, GNA12, SOBP, ZNRF2, OSCP1, SEMA3D, VTCN1, THUMPD1, CCNJ, HOXC13, CHEK1, MON1B, EYA1, DCAF8, CBX4, KATNAL1, EFNB1, CACNA1I, ZNF367, SEPTIN2, FGF7, RUBCNL, CLCN4, HNRNPA1, SLC11A2,
EPHA7, OCRL, ARPP19, CPEB3, PRKD3, RSPO3, LURAP1L, WEE1, EPB41L4B, TLK1, PLEKHA5, RREB1, MYLK, CACUL1, RNF213, INTS6L, WIPI2, MED26, CDCA4, UNC5B, SLC2A3, SLC2A14, FGF9, RSBN1, IGF1,
GLCE, NECAP1, SIPA1L2, USP2, PISD, CDC14B, XPO7, SLC4A4, PRRC2C, TLE4, GLS2, SCAI, ZHX3, PARD6B, ESRP1, PPRC1, PRR11, PCDH9, MYO5A, CNTNAP1, ZBTB41, CPEB2, YTHDC1, STYX, RECK,
DNAJA2, GLG1, BTRC, GHR, SOX5, SPAG7, IL10RA, PLEKHA1, FKRP, ZNF449, CXCL10, PPP1R11, SNRK, RICTOR, HTR4, KIF5C, RAD9A, TSC22D2, CREB5, PLAGL1, PPM1A, DDX3Y, MYB, ESRP2, MAP2K1,
PDAP1, DENND4A, UNC13A, ZNF697, AKAP11, FNTA, DDX3X, YOD1, DCAF7, DENND6A, PHACTR2, TMEM245, TMEM248, TRABD2B, ZNF423, SEC24A, CDC42SE2, RIF1, SLC39A10, ARAP2, UBQLNL, RBMS1, PLPP1, ACTR2, CLCN5,
PIP4P1, SOCS6, DIXDC1, SLC13A3, SETD1B, MIGA1, AK4, NKD1, FBXO21, ZMAT3, C2orf72, FGF18, GABARAPL1, FRY, GNAI3, MINDY2, PIK3C2A, KLK10, DNAJC16, DYRK1B, CYP26B1, C8orf44-SGK3, SGK3, CCND2, PPM1H,
MTF1, VPS37C, PTPRE, E2F3, CCNYL1, SYT3, PLXNA4, CASR, LPGAT1, SEMA6D, ZC3H11A, IGF1R, ADAMTS1, PMP2, CYB5D1, CBFA2T3, PPIG, DCP1A, CDK5R1, PAFAH1B2, CLYBL, NUP50, ANKS1A, MACROD2, RNF125,
CCND3, BPTF, CC2D1B, CNNM2, QKI, CREBRF, GPR88, NYNRIN, ZBTB46, MMP24, FBXO33, ELMOD1, RET, ELL2, PPARGC1B, GABRA2, EIF4E, AP4E1, SPTBN2, RAB14, ERLIN2, ZNRF3, NDST1, DCAF10, CAB39,
CCDC6, PTPN3, GNG12, FNDC8, RAPGEF2, OTUD3, USP53, ZBTB44, RCHY1, MTAP, PARM1, PWWP2B, MOB3B, ARL2, FAM110C, LMTK1, BLTP3A, OTUD4, CDV3, UBN2, DCUN1D4, STXBP4, DPH6, CCND1, PPP2R5C,
CNOT6L, XPO4, SH3BGRL2, HSPG2, DBNDD2, EFNB2, MMAB, TLL1, SLC12A2, PCDHA3, PCDHA2, PCDHA1, PCDHA7, PCDHA4, PCDHA5, PCDHA8, PCDHA9, PCDHAC1, PCDHAC2, PCDHA6, PCDHA11, PCDHA10, PCDHA12, PCDHA13, FBXW2,
MARCHF9, PAPPA, GABRB2, MYBL1, UPF1, MNT, MIB1, SBNO1, AJUBA, STX16, LRRC8D, USP31, NRG2, SEC24C, STRN, HNRNPD, CDC25A, FEZF1, ABL2, RANBP10, RNF13, ADAT1, SLC4A7, IPO9, GRK3,
CAPN6, ZFHX3, USP12, PNPLA6, INSR, C1GALT1, EXTL3, SETD6, PPP2R5E, INSYN2A, HMGA2, TMEM170B, TMEM132C, PRKACA, ARHGAP32, NOS1AP, HOXB8, WNT2B, AGBL4, ANKRD12, APLN, RYBP, FMR1, NF1, ZFHX4,
CCDC88A, MOSMO, SPRED1, KIF1C, UHMK1, ZNF747, ANKRD13B, NAV1, RUNX1T1, CHD9, PPFIA3, CREBL2, HOXA11, SNTB2, GLDN, LLGL1, ALX4, TCEANC2, TMEM178B, SMAD4, SPPL3, SNX27, MIER2, SRSF1, SENP5,
CAPRIN1, VAPB, SPRY3, TNS2, TFCP2L1, PTP4A1, RNF144B, CBX5, AKT3, SCML4, CEP350, POU2F1, SESTD1, RBMS2, TAOK1, RPGRIP1L, ADGRL1, PTGR3, RBFOX2, TFRC, CTDSPL, BCL9L, RALGAPB, NMNAT2, ZER1,
NUFIP2, ATRX, HIPK2, TNPO1, KMT2A, FOXK1, LRRC58, RNF41, CCSER2, PGM2L1, CYB561D1, PSKH1, FHIP2B, IPPK, NOL4L, SLC38A1, BCL2, AAK1, RLIM, NEURL1B, ZNF629, DLGAP2, FOXP2, CACNA1E, ONECUT2,
FHDC1, GATC, SLC7A2, HNRNPU, GTPBP1, NECTIN1, LPP, BMF
